GDP-mannose metabolic process
Bos taurus, Gene Ontology annotations

The chemical reactions and pathways involving GDP-mannose, a substance composed of mannose in glycosidic linkage with guanosine diphosphate.

Identifier: GO:0019673
Synonyms: GDP-mannose metabolism
Parent terms: is a nucleotide-sugar metabolic process
Child terms with annotated genes: GDP-mannose biosynthetic process (6); 'de novo' GDP-L-fucose biosynthetic process (2)
Aspect: biological process
Evidence codes: IEA electronic annotation

Genes annotated directly (2):
- GMDS (GDP-mannose 4,6-dehydratase): involved in, IEA
- GMPPB (GDP-mannose pyrophosphorylase B): involved in, IEA

Further genes annotated to more specific terms (6):
PMM1, GMPPA, PMM2, GFUS, LOC782057, MPI
